RAMP1 (Homo sapiens): relations recorded in curated interaction databases

RAMP1 interacts with AGGF1 (BioGRID) [PMID 33961781]; AKAP9 (BioGRID) [PMID 33961781]; ANKRD28 (BioGRID) [PMID 33961781]; ARRB2 (HPRD) [PMID 11535606]; BIRC6 (BioGRID) [PMID 33961781]; CALCA (IntAct/HPRD) [PMID 12234182, 30209400, 33602864]; CALCR (HPRD) [PMID 10385705]; CALCRL (IntAct/DIP/BioGRID/HPRD) [PMID 9620797, 11535606, 11847213, 12234182, 12574158, 12684503 and 5 more]; CRCP (HPRD) [PMID 11754963]; CSPG4 (BioGRID) [PMID 33961781]; DCLK3 (BioGRID) [PMID 20099900]; DNAJB9 (BioGRID) [PMID 33961781]; FGF10 (BioGRID) [PMID 11847213]; FYCO1 (BioGRID) [PMID 33961781]; GNAS (IntAct) [PMID 30209400]; GNB1 (IntAct) [PMID 30209400]; GNG2 (IntAct) [PMID 30209400]; GOLPH3 (BioGRID) [PMID 33961781]; HDAC6 (BioGRID) [PMID 33961781]; HNRNPL (BioGRID) [PMID 28611215]; IAPP (HPRD) [PMID 10385705]; ITPKC (BioGRID) [PMID 33961781]; MAL (IntAct/BioGRID) [PMID 32296183]; MANBA (BioGRID) [PMID 33961781]; MS4A13 (IntAct/BioGRID) [PMID 32296183].
RAMP1 interacts with MTMR4 (BioGRID) [PMID 33961781]; MYZAP (BioGRID) [PMID 33961781]; NES (BioGRID) [PMID 33961781]; NID2 (BioGRID) [PMID 33961781]; NKG7 (IntAct/BioGRID) [PMID 32296183]; PACSIN2 (BioGRID) [PMID 33961781]; PEX5 (BioGRID) [PMID 33961781]; PHKB (BioGRID) [PMID 33961781]; POLR2M (BioGRID) [PMID 33961781]; RAMP2 (HPRD) [PMID 11754963]; RPAP2 (BioGRID) [PMID 33961781]; SETD2 (BioGRID) [PMID 33961781]; SLC31A2 (BioGRID) [PMID 14722252]; SNX18 (BioGRID) [PMID 33961781]; SNX9 (BioGRID) [PMID 33961781]; SUPT5H (BioGRID) [PMID 33961781]; VIPR1 (HPRD) [PMID 12446722]; WDHD1 (BioGRID) [PMID 33961781]; ZBTB10 (BioGRID) [PMID 33961781].
RAMP1 is in a complex with CALCR (IntAct) [PMID 14681455]; CALCRL (CORUM) [PMID 11387328, 11535606].